hsa-miR-133a-3p
Homo sapiens, DIANA-TarBase v9

Targets supported by HITS-CLIP (1079):
A2M, AARS1, AARS2, AATF, ABCA2, ABCB1, ABCC12, ABCC9, ABCD2, ACAA2, ACACA, ACADVL, ACAP3, ACLY, ADAM9, ADCY5, ADD1, ADGRL3, ADNP, ADRA2A, AFF4, AGGF1, AGO1, AGPAT3, AHCY,
AHCYL1, AK5, AKAP11, AKAP12, AKAP6, AKIP1, ALCAM, ALDH18A1, ALDH6A1, ALG6, AMIGO1, AMOT, ANGPT2, ANK3, ANKHD1, ANKHD1-EIF4EBP3, ANKRD11, ANKRD17, ANKRD26, ANKRD28, ANKRD36, ANKRD44, ANKRD50, ANKZF1, ANO4,
ANP32B, ANPEP, ANXA6, AP1AR, AP3M1, AP3S2, APEX1, APPBP2, APTX, AQR, ARC, ARF6, ARFGEF1, ARFGEF3, ARFIP2, ARHGAP1, ARHGAP12, ARHGAP17, ARHGDIB, ARHGEF10L, ARHGEF11, ARHGEF40, ARHGEF9, ARID1A, ARID4A,
ARID4B, ARL1, ARL2-SNX15, ARNT2, ARPIN-AP3S2, ASAH1, ASH1L, ASNS, ASPA, ASTN1, ASXL1, ATF6, ATP13A1, ATP1A1, ATP1B2, ATP2B1, ATP5MF-PTCD1, ATP6V1E1, ATP6V1G1, ATP8A2, ATRNL1, ATXN2, AVL9, B4GALNT1, B4GALT3,
BAALC, BACH2, BAG6, BAZ1B, BAZ2A, BCAR3, BCL2L2, BCL7A, BCLAF1, BEND6, BICRAL, BLTP1, BMAL1, BMP2K, BMS1, BPTF, BRD1, BRINP1, BRWD1, BTF3L4, C18orf32, C8orf76, CA8, CABIN1, CABLES1,
CACNA1A, CACNB2, CACNG3, CADM2, CALCOCO2, CALR, CAMK2B, CAMSAP1, CAND2, CAP1, CAPN5, CAPRIN1, CARM1, CCAR1, CCDC141, CCDC149, CCDC28A, CCDC88A, CCNC, CCSER2, CCT4, CD34, CDC5L, CDH13, CDK5R1,
CELF1, CELF4, CEP170, CEP350, CEP95, CFDP1, CHD2, CHD4, CHIC1, CHMP1B, CHPF, CHPT1, CHST10, CHTF8, CIART, CKMT2, CLIC4, CLIP3, CLPTM1L, CLSTN2, CLSTN3, CLTC, CNNM1, CNOT1, CNOT11,
CNOT6, CNOT9, CNP, CNTN2, CNTNAP1, COL21A1, COL4A1, COL6A3, COPS3, COPS6, COX6B1, COX7C, CPD, CPE, CPED1, CPLX2, CPNE6, CPNE8, CRACD, CREB5, CREBBP, CREBRF, CRTAC1, CRYAB, CSE1L,
CSNK1A1, CSNK2A2, CSRNP3, CSRP2, CST3, CTSD, CUL4B, CYB5R4, DACT1, DCHS1, DCP1A, DCTN2, DCUN1D5, DDHD1, DDHD2, DDI2, DDX18, DDX21, DDX3X, DDX3Y, DDX56, DENND5B, DERPC, DHPS, DHX30,
DHX36, DIP2B, DLG2, DLG3, DLG4, DLGAP4, DLK2, DLX5, DNAJA1, DNM1, DNM2, DNMT3A, DOCK5, DOCK9, DOP1A, DPP10, DSCAM, DSTN, DUSP1, DYNC1LI2, DYNC2H1, DYRK1A, DZIP1, EARS2, EDC4,
EEA1, EEF2, EEFSEC, EEIG1, EFCC1, EFR3A, EFTUD2, EHMT1, EIF1B, EIF3A, EIF4A2, EIF4B, EIF4E3, EIF4G2, ELAC2, ELAVL1, ELOVL5, ENC1, ENDOD1, ENPP2, ENSG00000249967, ENSG00000250644, ENSG00000254692, ENSG00000258461, ENSG00000259900,
ENSG00000260272, ENSG00000260371, ENSG00000260914, ENSG00000261732, ENSG00000266086, ENSG00000266202, ENSG00000266953, ENSG00000268643, ENSG00000269590, ENSG00000282034, ENSG00000283782, ENSG00000285000, ENSG00000285238, ENSG00000285283, ENSG00000285330, ENSG00000285589, ENSG00000286192, ENSG00000288725, ENSG00000288841, ENSG00000289282, ENSG00000289517, ENTPD7, EPB41L1, EPB41L2, EPB41L3,
EPHA4, EPS8, ERBB2, ERBB4, ERC1, ERCC3, ERG, ESR1, ETNPPL, ETV6, EWSR1, EXOC6B, EYA1, FABP7, FAF1, FAM117B, FAM13B, FAM171A1, FAM193B, FAT1, FBH1, FBL, FBLL1, FBN1, FBXO16,
FBXO2, FBXO21, FKBP1A, FKBP4, FLNA, FMNL2, FN1, FOCAD, FRYL, FTSJ3, FUS, FXR2, FZD3, G3BP1, G3BP2, GABRA1, GAD1, GALNT1, GALNT18, GANAB, GAP43, GARNL3, GATB, GCDH, GCG,
GCH1, GDA, GEM, GHITM, GLI3, GLRA2, GLYR1, GNAS, GNB4, GNS, GOLGA2, GOLGA5, GOLM2, GPALPP1, GPATCH11, GPATCH2, GPD2, GPI, GPM6A, GPSM1, GRIA1, GRIA3, GRIK3, GRIN1, GRIN2A,
GRM5, GSK3A, GSPT1, GSPT2, GSS, GTF2E2, GTF3C3, GYS1, H1-0, H2BC4, H2BC6, HADHA, HAGH, HAPLN4, HCFC1, HDAC4, HEATR1, HEATR5B, HEATR6, HECTD1, HECTD4, HERC1, HERC4, HERPUD1, HEXIM1,
HIPK3, HIVEP1, HK1, HLA-B, HMGCS1, HMOX2, HNRNPA0, HNRNPA1L2, HNRNPD, HNRNPF, HNRNPH3, HNRNPK, HNRNPL, HNRNPM, HSDL1, HSP90AA1, HSP90AB1, HSPA12A, HSPA4, HSPA4L, HSPA9, HSPH1, HUWE1, HYCC2, IARS1,
IBTK, IDE, IDH2, IL6ST, IMPA1, ING4, INTS11, IPO5, IPO7, IQGAP1, IRS2, ITGAV, ITPR1, ITSN1, ITSN2, JAZF1, JPH4, JPT2, KALRN, KAT6B, KATNAL1, KAZN, KCNJ12, KCNK1, KCNMA1,
KCTD12, KDM2A, KDM5B, KDM6A, KHNYN, KIAA0232, KIAA1586, KIF18A, KIF21A, KIF5A, KIF5C, KIFAP3, KLF6, KLHL15, KLHL29, KLHL8, KMT2A, KPNA6, KPNB1, KRCC1, LARS2, LDB2, LIN9, LMNA, LMNB1,
LMO7, LMOD2, LNPK, LOC127898563, LONP2, LRBA, LRP1, LRP1B, LRP2, LRP8, LRRC49, LRRC58, LRRC7, LRRC73, LRSAM1, LTBP1, LUC7L3, LYRM9, LZTS2, MACF1, MAD1L1, MAD2L1BP, MAEA, MAGEE1, MAGI1,
MAGI2, MAGT1, MAIP1, MAN1A1, MAN2B1, MAP1A, MAP1B, MAP3K1, MAP3K11, MAP3K7, MAP9, MAPK9, MAPRE1, MARCHF6, MARS2, MATK, MBNL2, MCF2L, MCRS1, MDK, MDM2, ME2, MED12L, MED13, MED19,
MEGF8, METAP2, MFSD8, MGAT5B, MID1IP1, MINDY3, MLLT10, MMACHC, MMGT1, MMP28, MOCS3, MOG, MORC2, MPDZ, MRPL20, MRPL28, MRPL3, MRPL55, MRPS22, MRTFB, MSANTD3-TMEFF1, MSH3, MTF2, MTMR4, MTMR9,
MTX2, MVP, MYBL2, MYC, MYCBP2, MYH10, MYL6, MYL7, MYL9, MYLK, MYO1B, MYO1D, MYO9A, MYOF, MYORG, NAA60, NALF2, NAP1L4, NARF, NCKAP1, NCOA3, NCOA7, NDFIP1, NDN, NDRG3,
NDUFAB1, NDUFAF3, NDUFS1, NECAP1, NEO1, NEXN, NFATC3, NFIA, NFKB1, NFX1, NFYB, NGEF, NIBAN2, NIPA1, NIPBL, NIPSNAP2, NKTR, NLGN2, NLGN3, NLRX1, NME5, NNT, NOLC1, NOM1, NOTCH1,
NOTCH2, NPEPPS, NPM1, NRBP1, NRCAM, NRG3, NRXN1, NRXN2, NSFL1C, NSMAF, NT5DC2, NUDCD2, NUDT21, NUFIP2, NUP133, NUP160, NXPH1, OBSCN, OGDH, OLFM1, OPHN1, OSBP, OSBPL8, OSBPL9, OSTC,
P4HTM, PACS1, PAFAH1B1, PAFAH1B3, PAICS, PAIP2, PALM2AKAP2, PAM, PANK3, PAPSS2, PARN, PCBP1, PCBP2, PCCB, PCDH1, PCDH11Y, PCDH7, PCDH9, PCDHGA1, PCDHGA10, PCDHGA11, PCDHGA12, PCDHGA2, PCDHGA3, PCDHGA4,
PCDHGA5, PCDHGA6, PCDHGA7, PCDHGA8, PCDHGA9, PCDHGB1, PCDHGB2, PCDHGB3, PCDHGB4, PCDHGB5, PCDHGB6, PCDHGB7, PCDHGC3, PCDHGC4, PCDHGC5, PCNP, PCNX1, PCSK5, PDE1B, PDE1C, PDE3A, PDE4D, PDE8B, PDS5B, PDZD11,
PDZD8, PDZRN3, PEDS1-UBE2V1, PEX5L, PFKL, PFKM, PGAM1, PGD, PGRMC1, PHACTR3, PHAF1, PHC3, PHF21A, PHLPP1, PHYHIPL, PI4K2A, PICALM, PIGO, PIK3R4, PIP4K2A, PJA2, PKD2, PKP4, PLCXD3, PLD3,
PLEKHA3, PLOD3, PLXDC2, PLXNA2, PLXNB2, POLDIP3, POLR1E, POLR3A, POM121, PPIG, PPM1D, PPM1L, PPP1R12A, PPP2CA, PPP3CB, PPP4R3B, PPTC7, PREX2, PRKAA2, PRKCA, PRKDC, PROX1, PRPF4, PRRC2A, PRRC2B,
PRRC2C, PRXL2A, PSD3, PSMA7, PSMD4, PSMD5, PSME4, PTBP2, PTBP3, PTDSS1, PTGFRN, PTK2, PTPA, PTPN3, PTPN4, PTPRG, PTPRK, PTPRN2, PTPRR, PTPRZ1, PUM1, PUM2, PURB, PWP1, PYGO2,
QARS1, QKI, QPRT, QSER1, R3HCC1L, RAB39B, RABGAP1, RABL3, RAD21, RAD50, RAD54L2, RAF1, RALGAPA2, RALGPS2, RAPGEF4, RASAL2, RASGEF1B, RBAK, RBBP7, RBM20, RBM33, RBM39, RBM4, RBM48, RBMXL1,
RC3H1, RCAN2, RCN1, RDH5, REEP5, RERE, RETREG1, RETREG2, RFX1, RFX3, RFX7, RGS4, RHOT1, RIC1, RIMKLA, RIMS1, RLF, RLIM, RMP24, RNF11, RNF115, RNF19B, RNF34, RNF40, RNF44,
RNPC3, RPGR, RPH3A, RPL17-C18orf32, RPL23, RPL31, RPS19, RPS6, RPTOR, RREB1, RRP7A, RSF1, RSL24D1, RSRC2, RTCB, RTKN, RYR2, S100A6, SAP30L, SCAF11, SCAF4, SCCPDH, SCFD1, SCG2, SCLT1,
SCN2A, SCN2B, SCOC, SCPEP1, SCYL2, SDCBP, SEC11C, SEC14L2, SECISBP2L, SEMA7A, SENP3-EIF4A1, SENP6, SEPSECS, SEPTIN6, SERBP1, SERPINE2, SERPING1, SF3A1, SF3B1, SF3B2, SF3B3, SFI1, SFSWAP, SGCB, SGK1,
SGTB, SHTN1, SINHCAF, SIPA1L1, SIRT3, SLC12A5, SLC17A6, SLC23A2, SLC25A13, SLC25A4, SLC2A3, SLC31A1, SLC39A9, SLC45A1, SLC4A10, SLC4A4, SLC4A7, SLC6A1, SLC6A7, SLC8A1, SLIT1, SLIT3, SMAD5, SMARCA2, SMARCA5,
SMARCC1, SMC1A, SMCHD1, SMG8, SMNDC1, SNAP29, SNAP91, SNCA, SND1, SNRNP200, SNRPA, SNX13, SNX15, SOBP, SOCS3, SOCS5, SORBS1, SORL1, SP3, SPECC1L, SPECC1L-ADORA2A, SPEN, SPIN1, SPRYD3, SPTAN1,
SRCAP, SRF, SRGAP3, SRP68, SSRP1, ST13, STAT1, STAT6, STAU1, STK4, STRN4, STT3A, STX3, SUGP2, SUGT1, SVBP, SYNE1, SYNE3, SYNM, SYP, SYPL1, TAF6, TAGLN, TALDO1, TAOK1,
TASOR, TAX1BP1, TBC1D12, TBC1D15, TBC1D24, TBC1D4, TCF4, TCN2, TDRD1, TDRKH, TEAD1, TENM4, TENT4B, TEP1, TESPA1, TEX2, TFG, TFRC, TGFBR2, TGFBR3, THBS1, THRA, THRAP3, THUMPD3, TIA1,
TIAL1, TIAM2, TIMP2, TJP1, TLE4, TLN1, TLN2, TM9SF1, TMEFF1, TMEM132B, TMEM135, TMEM167A, TMEM170A, TMEM170B, TMEM178B, TMTC3, TNC, TNFRSF21, TNFSF10, TNK2, TNR, TNRC6C, TNS1, TOP2A, TPPP3,
TPR, TRA2B, TRAF3IP2, TRAK2, TRHDE, TRIM23, TRIM44, TRIO, TRIOBP, TRIP11, TRMT11, TRNT1, TRPS1, TSLIG3A, TSPAN3, TSTD2, TTC21B, TTLL1, TTN, TTPAL, TUBB, TXLNA, UBA5, UBE2E1, UBE2Q1,
UBE4B, UBQLN1, UBR2, UBR5, UBTD2, UBTF, UBXN7, UFL1, UGCG, UHRF2, ULK1, ULK2, UNC13A, UNC45A, USP11, USP34, USP54, UTP20, UTP3, UVRAG, VAMP2, VAPA, VAV2, VDAC2, VIM,
VPS13B, VPS13C, VPS13D, VPS41, VPS4A, VPS8, VTI1B, VWA8, VWC2L, WAC, WASHC5, WBP11, WDR1, WDR17, WDR35, WDR43, WDR47, WDR48, WDR59, WDR6, WDR7, WIPF2, WLS, XAB2, XIRP2,
XPA, XPO4, XPO6, XPR1, XYLT1, YLPM1, YTHDC1, ZBED8, ZBTB10, ZBTB11, ZBTB16, ZC3H13, ZC3H7A, ZCCHC2, ZCCHC3, ZFYVE9, ZMIZ1, ZNF146, ZNF148, ZNF207, ZNF24, ZNF436, ZNF445, ZNF608, ZNF638,
ZNF644, ZNRF3, ZSWIM6, ZZZ3

Targets supported by HITS-CLIP, Luciferase Reporter Assay (3):
IGF1R SGMS2 SNX30

Targets supported by HITS-CLIP, Luciferase Reporter Assay, Western Blot, qPCR (1):
FSCN1

Targets supported by HITS-CLIP, Microarrays (59):
- SLBP (stem-loop histone mRNA binding protein)
- SNX17 (sorting nexin 17)
- PDCD4 (programmed cell death 4)
- CERS2 (ceramide synthase 2)
- MYH9 (myosin heavy chain 9)
- ARPC5 (actin related protein 2/3 complex subunit 5)
- ATP6V1A (ATPase H+ transporting V1 subunit A)
- COX7A2 (cytochrome c oxidase subunit 7A2)
- DDIT4 (DNA damage inducible transcript 4)
- UGDH (UDP-glucose 6-dehydrogenase)
- VIRMA (vir like m6A methyltransferase associated)
- SYNJ2 (synaptojanin 2)
- PTPN9 (protein tyrosine phosphatase non-receptor type 9)
- SEC61B (SEC61 translocon subunit beta)
- COX6A1 (cytochrome c oxidase subunit 6A1)
- DHCR7 (7-dehydrocholesterol reductase)
- CEMIP2 (cell migration inducing hyaluronidase 2)
- TMEM158 (transmembrane protein 158)
- CSDE1 (cold shock domain containing E1)
- TRAF7 (TNF receptor associated factor 7)
- PDGFRB (platelet derived growth factor receptor beta)
- TM9SF3 (transmembrane 9 superfamily member 3)
- CLASP1 (cytoplasmic linker associated protein 1)
- PYGB (glycogen phosphorylase B)
- SLC16A1 (solute carrier family 16 member 1)
- GM2A (ganglioside GM2 activator)
- PPM1H (protein phosphatase, Mg2+/Mn2+ dependent 1H)
- PREX1 (phosphatidylinositol-3,4,5-trisphosphate dependent Rac exchange factor 1)
- NUMA1 (nuclear mitotic apparatus protein 1)
- CYFIP2 (cytoplasmic FMR1 interacting protein 2)
- HELZ (helicase with zinc finger)
- UBE2E2 (ubiquitin conjugating enzyme E2 E2)
- RHOA (ras homolog family member A)
- CALU (calumenin)
- KLHL42 (kelch like family member 42)
- PSMD12 (proteasome 26S subunit, non-ATPase 12)
- TAF5L (TATA-box binding protein associated factor 5 like)
- KHSRP (KH-type splicing regulatory protein)
- APPL2 (adaptor protein, phosphotyrosine interacting with PH domain and leucine zipper 2)
- CD2AP (CD2 associated protein)
- RBM15B (RNA binding motif protein 15B)
- DNAJB14 (DnaJ heat shock protein family (Hsp40) member B14)
- CNN2 (calponin 2)
- VAT1 (vesicle amine transport 1)
- KCTD20 (potassium channel tetramerization domain containing 20)
- SEC62 (SEC62 preprotein translocation factor)
- IVNS1ABP (influenza virus NS1A binding protein)
- TRIQK (triple QxxK/R motif containing)
- LPGAT1 (lysophosphatidylglycerol acyltransferase 1)
- HGSNAT (heparan-alpha-glucosaminide N-acetyltransferase)
- SLC30A5 (solute carrier family 30 member 5)
- FTL (ferritin light chain)
- BCL2L1 (BCL2 like 1)
- ATP6AP2 (ATPase H+ transporting accessory protein 2)
- CORO1C (coronin 1C)
- HIF1A (hypoxia inducible factor 1 subunit alpha)
- RBBP4 (RB binding protein 4, chromatin remodeling factor)
- UBE2V1 (ubiquitin conjugating enzyme E2 V1)
- SCAP (SREBF chaperone)

Targets supported by HITS-CLIP, Microarrays, PAR-CLIP (3):
ARL6IP1, FOXC1, PTBP1

Targets supported by HITS-CLIP, PAR-CLIP (25):
- ACTR2 (actin related protein 2)
- BTG3 (BTG anti-proliferation factor 3)
- CCT6A (chaperonin containing TCP1 subunit 6A)
- CCT8 (chaperonin containing TCP1 subunit 8)
- CLIP1 (CAP-Gly domain containing linker protein 1)
- COL3A1 (collagen type III alpha 1 chain)
- COPS2 (COP9 signalosome subunit 2)
- EIF4A1 (eukaryotic translation initiation factor 4A1)
- HDLBP (high density lipoprotein binding protein)
- HYOU1 (hypoxia up-regulated 1)
- ITGB8 (integrin subunit beta 8)
- KIF3C (kinesin family member 3C)
- MARF1 (meiosis regulator and mRNA stability factor 1)
- MT-ND2 (mitochondrially encoded NADH dehydrogenase 2)
- OGA (O-GlcNAcase)
- PPP6C (protein phosphatase 6 catalytic subunit)
- PSMC2 (proteasome 26S subunit, ATPase 2)
- PURA (purine rich element binding protein A)
- RBM12 (RNA binding motif protein 12)
- RDX (radixin)
- SESN3 (sestrin 3)
- SLC35A5 (solute carrier family 35 member A5)
- SLC7A1 (solute carrier family 7 member 1)
- SOX4 (SRY-box transcription factor 4)
- TRIM28 (tripartite motif containing 28)

Targets supported by Luciferase Reporter Assay (6):
- CACNA1C (calcium voltage-gated channel subunit alpha1 C)
- COL1A1 (collagen type I alpha 1 chain)
- EGFR (epidermal growth factor receptor)
- ANXA2 (annexin A2)
- HCN2 (hyperpolarization activated cyclic nucleotide gated potassium and sodium channel 2)
- SP1 (Sp1 transcription factor)

Targets supported by Luciferase Reporter Assay, Microarrays (2):
- LASP1 (LIM and SH3 protein 1)
- UBA2 (ubiquitin like modifier activating enzyme 2)

Targets supported by Luciferase Reporter Assay, Microarrays, Western Blot, qPCR (2):
- PNP (purine nucleoside phosphorylase)
- TAGLN2 (transgelin 2)

Targets supported by Luciferase Reporter Assay, Microarrays, qPCR (1):
- PTMA (prothymosin alpha)

Targets supported by Microarrays (331):
PIK3C2B, SLF1, COL4A4, ARB2A, ADGRA2, CILK1, PPFIBP2, AOX1, CCNG2, MCAM, CPA4, UBP1, MTMR1, CNRIP1, FOXL2, NETO2, RAB8A, SEL1L3, AIF1L, SCLY, NPTX1, TAOK3, TOR2A, CEPT1, SMIM14,
MTURN, MBD3, MDC1, CTBP2, ITGA3, SIGMAR1, PASK, CDYL, TIMM8A, SFXN2, PAPLN, ACKR3, C11orf86, CLIP2, INSIG1, ARL6, PRKCB, TBCA, RUSF1, TGIF2, SH3TC1, TMEM107, LRP5, TCEA1, INSL4,
GSDME, FAIM, PRPSAP2, OPN3, DAB2, CD24, PSG4, UHRF1, SLC4A11, ID2, PDCL, SLC25A24, EZR, RHOBTB3, ELF3, SUDS3, ALDH5A1, VKORC1, SPATA17, KLRK1, ALDOC, SGPP1, USB1, SS18, CPNE3,
JDP2, DUSP9, FAM114A2, SAYSD1, STXBP1, CFAP97, GALE, FANK1, CNKSR3, KCNQ1, CDA, XPO1, TMT1A, SVOPL, SACM1L, PRDX6, PSMD9, TBC1D7, CTSZ, TMEM266, CDKN1C, NAB1, PPP1R15B, KCTD6, PPAT,
SLC39A10, PRMT6, ENAH, MEOX1, RHAG, DOK1, TENT5B, CERK, DCLRE1A, NME1, RCC2, PAK6, OLFML2A, TRAM1, CTDSP2, IDI1, PDZK1, AIDA, GLS, CORO1B, SH3BP1, SRRM4, SQLE, TOMM20, PRELID3B,
ROBO1, YES1, ODC1, ADM, ATP7B, PIGV, LSMEM1, FADS2, CHCHD6, PGM2, DENND11, STK3, CCN5, STOM, KRT19, CTSV, COL9A3, PFN2, ADGRG1, SLC50A1, COX7A2L, DHRS12, SCAMP5, FAM107B, DIO3,
SEC31B, PAPSS1, PIGK, EDN2, SLC25A22, LY6D, NCOA6, LIMK1, KIAA1191, MMD, JUND, SLC44A1, TMEM128, PDE2A, NOXO1, ARMC1, SLC7A7, RCBTB1, GPR87, GAS1, KDSR, MBD6, EFNA3, TMEM164, DNAL4,
LMO1, ARHGDIA, SIPA1L3, MSN, TMEM45A, CDCA7L, NHLRC2, MAP3K3, DNAJA4, DIO2, ASRGL1, PSIP1, CELSR2, NT5C3B, BCAN, SIK2, FAM20B, TPM3, SRRM1, FKBP2, NDRG1, PTEN, HAUS4, PTPMT1, HSPA2,
FBN2, RHOU, CBX6, WDTC1, DDB2, CYP51A1, GNAZ, TMOD3, CRLF3, LANCL1, PRR14, HOXA13, ARHGEF2, FOXQ1, CKAP4, CRYBG2, XXYLT1, ARID5B, AGBL5, GBE1, PARP16, FASN, GNAI3, HMGCR, ZBED2,
OLAH, SESN1, BRI3BP, MED8, CETN3, CAVIN1, NADK, PRELID1, FGFBP1, ATXN2L, CTNND1, ALDH1A3, CTTNBP2NL, CAND1, SH3GL1, CEP104, MTUS2, DOLPP1, FHL1, MGME1, PFKFB3, BZW1, OPA1, CMPK1, NANOS1,
MVK, CMTM6, GET1, HSPB8, TMEM106C, NCKIPSD, TCF3, PAN3, DPYSL2, RNF145, MMAB, CASZ1, BMF, TLCD3A, PEF1, RAB29, NECAP2, CASC3, SLC25A5, CTTNBP2, ATP1B1, PSG7, EXOC3L4, H2AX, FZD2,
DLG5, TBL1X, CTH, VAV3, MTA1, ATP7A, RIBC2, POLH, AKR1B10, ZNF362, ANKRD13C-DT, ST6GALNAC6, KIF3B, CENPE, SLC7A5, CDKN2AIP, GAS2L1, POLA1, NECTIN2, ARHGEF17, SFXN5, EFHD2, CFL2, BCAS4, TM4SF1,
SIK1, ARL3, CLDN3, SPHK2, TMEM254, PIK3IP1, CABLES2, FAM13A, CCDC47, FSTL1, AGBL2, RDH11, SLC71A2, XPNPEP3, ABR, TENT5A, OSR2, NRM, NHSL3, SEMA6D, SRGAP2, SLC39A7, STX5, VIT, PDE6D,
ADGRG2, SORBS3, VAMP7, CDKN1A, HDAC5, HNRNPDL

Targets supported by Microarrays, PAR-CLIP (3):
- ANO2 (anoctamin 2)
- NME4 (NME/NM23 nucleoside diphosphate kinase 4)
- SMARCD1 (SWI/SNF related BAF chromatin remodeling complex subunit D1)

Targets supported by Other (1):
PKM

Targets supported by PAR-CLIP (60):
AFTPH, ARSJ, ATOSA, ATP6V0E1, ATXN3, BECN1, BROX, CCNB1, CCND2, CCNI, CCT7, CSNK1E, CTNNB1, CTPS1, DNAJB12, DSP, ELK4, ENSG00000251357, FBXW7, FUT1, FZD8, HAX1, HIBADH, HIPK2, HNRNPA2B1,
KIFBP, KLF10, MADD, MARVELD2, MYH7B, PABPC3, POLR1B, PSMC4, PWWP2A, RBM15, RBM17, RBM22, RPL23A, RSRP1, SACK1H, SF3B6, SLC3A2, SPG7, SRBD1, SSU72, SYAP1, TFIP11, TNFRSF10D, TNRC6A, TRIM13,
TRIP12, TRMT10C, UBE2I, UBE2R2, USP22, VGLL4, VTCN1, YRDC, ZC3H14, ZNF850

Targets supported by Western Blot (1):
- CCND1 (cyclin D1)
